RPL13AP2 (Homo sapiens): relations recorded in curated interaction databases

RPL13AP2 interacts with TRIM25 (BioGRID) [PMID 29117863].